molecular carrier activity
Xenopus tropicalis, Gene Ontology annotations

Directly binding to a specific ion or molecule and delivering it either to an acceptor molecule or to a specific location.

Identifier: GO:0140104
Parent terms: is a molecular_function
Child terms with annotated genes: lipid carrier activity (105); oxygen carrier activity (16); metallochaperone activity (9); nucleocytoplasmic carrier activity (32); phosphopantetheine-dependent carrier activity (1); protein carrier activity (20)
Aspect: molecular function
Evidence codes: IBA biological aspect of ancestor

Genes annotated directly (1):
- mmadhc (metabolism of cobalamin associated D): enables, IBA

Further genes annotated to more specific terms (183):
abca1, abca10, abca12, abca2, abca3, abca4, abca5, abca8, abcg5, abcg8, ankrd13c, ano3, ano4, ano6, ano7, ano9, apoa1, apoa4, apoa5, apob, apoe, apom, atad1, atg2a, atg9a,
atg9b, atox1, atp10a, atp10b, atp10d, atp11a, atp11b, atp11c, atp13a1, atp8a1, atp8a2, atp8b1, atp8b3, atp8b4, atp9a, atp9b, brap, c2cd2l, ccs, cetp, cidea, cideb, cidec, cox17, cox18,
cptp, emc10, emc2, emc3, emc4, emc6, emc7, emc8, emc9, exd3, fxn, get4, gltp, gltpd2, gm2a, gramd1a, gramd1b, gramd1c, hba-l3, hba-l4, hba1, hba2, hba3, hba4, hbe1,
hbe1.2, hbg1, hbg2, hbz, hikeshi, ipo11, ipo4, ipo5, ipo7, ipo8, ipo9, kpna1, kpna2, kpna3, kpna4, kpna6, kpna7, kpnb1, LOC100216007, LOC100486598, LOC100489081, LOC100490855, LOC100493137, LOC100494633, LOC100497953,
LOC101731311, LOC101732476, LOC101732542, LOC101733674, LOC101735171, LOC108644461, LOC116407817, LOC116409696, LOC116409852, LOC116412463, mfsd2b, mmgt1, mttp, mttp.2, nap1l1, ndufab1, ngb, npc1, npc1l1, nubp1, nubp2, nubpl, nup153, nup214, nup42,
nup58, nup98, nutf2, osbpl3, osbpl6, osbpl9, oxa1l, pitpna, pitpnb, pitpnb.2, pitpnc1, pitpnc1l, pitpnm2, plekha8, plscr1, plscr2, plscr3, plscr4, plscr5, pltp, prdm12, prelid1, prelid2, prelid3a, prelid3b,
sco1, snupn, spns2, spty2d1, star, stard3, stard4, stard5, tmem111, tmem30a, tmem30b, tmod4, tnfaip8l3, tnpo1, tnpo2, ttpa, vmp1, vps13a, vps13c, vps13d, vtga1, vtga2, XB5745823, XB6038542, XB994119,
xgb, xpo1, xpo4, xpo5, xpo5.2, xpo6, xpo7, zng1b
